Organism: Canis lupus familiaris
Source: Gene Ontology annotations
Aspect: molecular function
Evidence codes: IEA electronic annotation

Genes annotated directly (1):
- HDAC3 (histone deacetylase 3): enables, IEA

Further genes annotated to more specific terms (3):
- HDAC1 (histone deacetylase 1)
- HDAC2 (histone deacetylase 2)
- HDAC8 (histone deacetylase 8)

GO term: protein decrotonylase activity
Catalysis of the reaction: H2O + N6-(2E)-butenoyl-L-lysyl-[protein] = (2E)-2-butenoate + L-lysyl-[protein].
Identifier: GO:0160008
Parent terms: is a hydrolase activity, acting on carbon-nitrogen (but not peptide) bonds, in linear amides
Child terms with annotated genes: histone decrotonylase activity (4)
